Organism: Homo sapiens
Source: ChEA3 tissue library, pancreas
Content: genes co-expressed with the factor in samples of this tissue

Co-expressed genes (300):
AC009494.3, RTL1, NETO1, DLK1, HSD3B1, TTYH1, AP000949.1, L1TD1, CAPN6, DKK2, MESTP1, AGTR1, HMGA2, IGLON5, COL9A1, NRG3, ATP12A, LINGO1, GPC6, IGF2, MEGF10, GNG5, TCF7L1, TMEM72, IL6STP1,
FABP7, TNC, MPZ, AZU1, SORCS1, PAK5, LCTL, SSC4D, RTN4R, FREM1, COL4A5, RP11-174O3.1, PARD6G, CCND1, NTRK2, NBEAP3, FBLN1, SH3GL3, AB019441.29, CHRDL1, LRRN2, SOX9, NME4, C1orf52, RP11-810H18.1,
ZNF738, ART3, SLC22A31, PRDM16, DPYSL5, OSTCP4, ZNF705B, RP11-16E18.1, HMGB3P6, FZD9, RP11-796G6.1, LRATD1, LAYN, NASP, RPL5P12, OR7E160P, NRK, TMEM240, RP11-572P18.2, GDNF, GAS2L3, AC133551.1, SV2B, DCX, RP11-48B14.1,
RP13-238N7.2, MYL6B, RPL5P10, FBXO43, RP11-5O23.1, BMS1P15, PSMB2, CCDC60, MRPS16, GAL3ST3, IGLVI-56, ATOH7, NME2P1, IFITM8P, ZNF215, C3orf70, FUOM, AC007562.1, ARHGEF19, PLCXD1, RP11-435I10.4, RP11-466F5.3, TP53TG3F, TUBA5P, NLGN2,
LL22NC03-22A12.9, TLCD3B, RP11-1348G14.1, RPS3AP47, RP11-120J4.1, ATP5MC2P4, MYBPC2, SYNGR1, FANK1, PPIAL4C, CTB-63M22.1, SLC39A10, ZNF593, ZNF771, PIPSL, FRAS1, RPS15AP24, RP11-277B15.1, TGIF2, SPTLC1P4, RP4-612B15.2, RPL21P132, VDAC1P4, CENPVL1, RP11-141O19.1,
TUBB4BP3, NR2C1, RP11-92K2.2, RP1-89D4.1, CDIPTOSP, TMEM200B, OR7E14P, RP11-718B12.5, RP11-405L18.4, CXADRP2, TUBB4A, RP11-266L9.4, CCDC34, SEMA6B, RP11-983G14.3, RP11-159H3.1, RPL13AP3, RP11-439A17.5, RPS15AP1, CKLF-CMTM1, AC025750.5, MRPS15, NELL1, FTH1P15, ELMOD1,
RP11-624L12.1, ENO3, RP11-465N4.2, RBM34, RP11-244J10.1, MEX3A, NUDT17, RP11-302B13.1, NSMCE4A, XXBAC-BCX105G6.12, RPL12P33, ANAPC1P1, RPL35AP30, RPL27A, RP11-140L24.3, CDK16, BORCS7-ASMT, AS3MT, RPS19P3, RFESDP1, RPL21P112, COL2A1, RPS2, RP11-36C20.1, RPL13AP,
RP11-366I13.3, RPL34P1, RPS3AP12, COA4, WASHC2EP, CRIPTO3, AC009245.3, HSPE1P1, DNAH10OS, RP11-165H4.2, RP11-591L14.1, PDCD5P1, RPL23AP8, CTD-3074O7.11, AURKAIP1, ST20, RPL17P43, AP002381.2, COX5A, RP11-448G4.2, RP11-310N16.1, NHLRC4, GSTP1P1, CBX2, RP11-215A21.2,
SBK1, AC017079.4, AC104634.3, RPL5P28, ABCC6P2, FAM241B, SMC3, EEF1AKMT2, RPL5P8, RP11-203F10.6, RPS15AP40, RP11-81A22.5, VANGL2, RP4-575N6.2, RPL21P50, RPL17P37, CTD-2014N11.1, CTD-2311A18.1, AC136612.1, ZNF511, PRR13P5, RP11-69M1.4, RP11-7F17.1, RP11-14C10.2, NAP1L1P1,
ELOB, NR1I3, NLGN4X, CTD-2182N23.1, RPL17P45, B4GALNT4, RP11-570G20.1, RP4-612B18.1, ZNF684, PTMAP5, MISFA, NACAP7, FAM24B, RP11-254G11.1, SCUBE3, RP11-234N17.1, CFAP144, TMEM178A, RPS15AP17, RP11-58A11.2, RPL12P8, CTD-2086L14.1, RP11-366M4.17, RPL17P50, RPL23AP16,
MRPL17, CIB2, RP5-1118D24.2, RP5-1065J22.4, ADGRG6, RPL27AP, RPL17P49, NAALAD2, SNRPF, RP11-16L9.1, RP13-824C8.2, RPL17P40, B3GALT1, RP11-389O22.5, AP000797.2, OBSCN-AS1, RP11-1042B17.2, RP11-175E9.2, RP11-895M11.2, AC007389.2, MRPS34, RPS7P10, RPL5P29, EBPL, GDF5,
RPL11P5, RPS7P3, MEST, RPS4XP4, DEPDC4, NDUFS5P2, FAM149B1, RP11-360O19.5, RP11-25H11.1, RPL27AP8, RP11-325P15.2, PNLIPP1, PAM16, UBE2I, RP11-429A20.2, AC111155.1, RPL5P15, RPL6P29, EXOSC1, IGBP1P1, RP11-112J1.1, SLIT3, CTC-425K20.1, ARID3B, RPL23AP15

Transcription factor: NKX6-2 (NK6 homeobox 2)
